GO term: sympathetic neuron projection guidance
Species: Sus scrofa
Database: Gene Ontology annotations
Description: The process in which the migration of a sympathetic neuron projection is directed to a specific target site in response to a combination of attractive and repulsive cues.
Identifier: GO:0097491
Synonyms: sympathetic neuron process guidance; sympathetic neuron protrusion guidance; sympathetic neuronal cell projection guidance
Parent terms: is a neuron projection guidance
Aspect: biological process
Evidence codes: IEA electronic annotation

Genes annotated directly (3):
- NRP2 (neuropilin 2): involved in, IEA
- NRP1 (neuropilin 1): involved in, IEA
- SEMA3F (semaphorin 3F): involved in, IEA
